Organism: Homo sapiens
Source: ChEA3 tissue library, skin
Content: genes co-expressed with the factor in samples of this tissue

Co-expressed genes (300):
CLVS1, AKAP5, RP11-328L11.1, FFAR1, AC005086.1, TCF23, SLC16A7, PBX1, GAMT, ZNF583, PDE6A, UGT2A1, MYLK, SCAI, PRLHR, DDX6P2, ZEB1, CPB1, GALNT4, CIMIP5, AC074019.2, FRY, RP11-217O12.1, RP11-583F2.1, RP11-244J10.1,
DOCK8-AS1, VWC2, R3HDM2, AC009967.3, TBXA2R, BTNL9, DAPK2, SMIM31, TRPM6, DACT3, SLC26A8, RP11-310N16.1, PPIC, SCN7A, MOG, GSTT4, ATP1A4, HMGB1P39, RP11-568J23.1, PDCD6IPP2, RPL23AP91, AC012454.4, UPB1, TVP23C, FAM161B,
EXD1, RPS27AP2, CA6, PRSS40A, RPL12P38, RP11-1016B18.1, TMSB4XP4, RP11-597G23.1, TPTE2P2, DGKB, SLC36A3, ZNF726, RERG, CRLF2, FRMD1, NPAP1, IYD, TMEM130, SRARP, PCDHGA8, PCYOX1, CYB5A, CRX, RSF1, EPS15P1,
AARD, RHEX, GPR82, RP11-58E21.1, FAR2P3, MRPS17P1, SIGLEC14, AAMDC, GP2, FGD5P1, RP11-809N15.3, TPM2, ZNF383, ADRA1A, PLAGL1, NR5A2, SLC52A1, VENTXP4, CCDC175, AK9, RP11-564A8.4, SCN3B, HOXA11, RP11-959I15.1, TERB2,
MAP1A, MRAS, SMIM14, CTC-539A10.7, CABP4, KLB, MAST1, CTC-281F24.3, LIX1, TTC3, EML1, ABHD1, LPO, RPL36AP21, AL022237.3, RP11-306I1.1, CTD-2272G21.2, TMEM213, MTND2P12, FRMPD3, PNLIPRP1, PLA2G2C, PDZD7, CACNB4, GAPDHP23,
WNT5B, ATP5F1EP2, LHFPL6, BCL2L15, MACROD2, SIGLEC11, PPP1R14D, FCAR, FADS6, NPFFR1, RP5-828K20.1, KBTBD12, ANKRD62, SPMIP5, LAYN, AC016712.1, CFAP97D1, INMT, WNT9B, LASP1NB, AL354828.2, RP11-270M14.1, BORCS7, ADGRD2, RPL12P33,
SLC19A3, ZNF843, SGSM1, BEND2, CTB-47B11.1, AC009120.8, SYT5, AC093142.2, CCDC198, AC110926.4, RP3-468K18.7, MSANTD1, TUBBP2, RP11-484L7.1, MTFMT, CLMP, SLC47A1, PTGES3L, NR2F1, SLC7A9, SNX29P2, RP11-617J18.1, RP11-200A13.2, TMEM145, RP5-1174J21.1,
RPL6P30, OPRM1, TRPC5, RP3-445O10.1, RPS6P20, SLC28A2, NLRP12, SNX29, SLAMF6, RP11-289K10.1, PRKN, RPSAP61, ACTG1P9, ZNF835, POLB, RPS18P1, RP11-231P20.6, ZIK1P1, ZNF396, SNRPFP1, PPIAP15, TMEM105, TIMP1, ID2, ARHGAP28,
KCNK3, AC073072.7, FFAR4, RP11-108K3.5, AC096649.1, FRRS1L, AL049794.1, RTN4, P2RX3, RP11-229P13.2, WBP2NL, MYL6, RPL7AP34, RP11-231P20.2, CYP1A2, BRDT, CMB9-22P13.1, CLNK, ZNF117, NOTO, RHBG, RPL21P107, C5orf63, RNF24, RP11-169L17.3,
CARF, RP11-640N20.9, NEGR1, HRH4, CORIN, MOBP, CTD-2521M24.4, MEFV, RPL22P11, ZNF660, CYP2B6, RPL32P28, MAP1LC3C, SENP7, DNAJC5B, CYP4F8, PADI4, TPT1P6, PRR27, SLC35A2, BNIP3P28, SHE, SHOX2, CTB-63M22.1, AK7,
H3C9P, CCDC162P, HMGB1P8, MAN1C1, CYP3A43, MILR1, GS1-21A4.2, TWIST1, CATSPERG, NAAA, SLC17A8, BKGD, ZNF674, TCF4, ZIM3, HYAL4, RPL12P26, IZUMO2, NMRK1, ZNF382, SEC14L4, STEAP2, RP11-118F2.2, CTC-484M2.1, SLC19A4P,
ANKDD1A, RP11-44F14.1, GK5, SIGLEC8, RP11-941H19.1, MYT1L, RP11-742D12.1, ACOXL, RP11-585K6.2, SPAG11B, COX7A1, LGALS1, DNASE1L3, CACNB2, UBE2L5, AC156455.2, RPL36AP13, CTD-2026D20.3, GHR, FLJ42102, CTD-2651B20.5, RPL38P3, CTD-2547L16.3, TMEM78, FAM153CP

Transcription factor: AR (androgen receptor)
